Disease: urinary tract infection
Species: Homo sapiens
Database: Alliance of Genome Resources disease annotations
Description: An urinary system disease that is characterized by an infection in any part of the urinary system, including the kidneys, ureters, bladder or urethra.
Identifier: DOID:0080784
Synonyms: urinary tract infections; UTI
Parent terms: is a bacterial infectious disease; is a urinary system disease
Child terms with annotated genes: urinary schistosomiasis (4)
Evidence codes: IAGP association of genotype and phenotype; IDA direct assay; IEA electronic annotation; IEP expression pattern; IMP mutant phenotype

Associated genes (9):
- CXCL8 (C-X-C motif chemokine ligand 8): implicated, IMP PMID:28011398
- CXCR1 (C-X-C motif chemokine receptor 1): implicated, IAGP PMID:21151974
- HSPA1B (heat shock protein family A (Hsp70) member 1B): implicated, IAGP PMID:20379347
- IL18 (interleukin 18): marker via orthology, IEA based on Il18 (Rno)
- IL1A (interleukin 1 alpha): marker via orthology, IEA based on Il1a (Rno)
- IL1B (interleukin 1 beta): marker via orthology, IEA based on Il1b (Rno)
- LCN2 (lipocalin 2): implicated, IDA PMID:24937428 | marker, IEP PMID:24937428
- TLR2 (toll like receptor 2): implicated, IAGP PMID:18001294
- TLR4 (toll like receptor 4): implicated, IAGP PMID:21151974; IAGP PMID:19543401

Shown not to apply (1):
- CXCR1 : not implicated, IAGP PMID:38339925

Further genes annotated to more specific terms (4):
- CTLA4 (cytotoxic T-lymphocyte associated protein 4)
- IL5 (interleukin 5)
- STAT6 (signal transducer and activator of transcription 6)
- CD1D (CD1d molecule)
